# BL2986 (RBBP4)

Organism: Homo sapiens
Source: Harmonizome dataset NURSA Protein Complexes
Set type: protein complex
Association: protein-protein complex associations by identification of protein in complex recovered using IP-MS
Measurement: protein complex by immuno-precipitation followed by mass spectrometry

Genes (385):
DDB1, RPS3A, TBL3, CDC5L, HNRNPU, PSMD2, KLC4, GIGYF2, LAS1L, DDX5, CHD3, RBMXL1, EXOSC4, RACGAP1, KANK2, ANXA2, CPSF1, MSH6, GRB10, INTS7, SMARCA5, RPS4Y1, PRDX2, RFC2, MBD2,
HMG20B, BACC1, TARDBP, MED12, SMARCA4, SFPQ, INTS6, TUBA3E, RANGAP1, DDIT4, CSNK2A1, SUB1, LIG3, XRCC6, TUBA1B, CNOT1, RUVBL2, CCT4, CTNND1, LRRC1, RPL23A, CCT8, CCT2, CPSF7, H1-10,
EBNA1BP2, CCAR2, MTA3, WDR77, DDX3X, NUMA1, FHL3, HNRNPK, TOP1, RPL5, RPS18, HSPB1, INTS4, LURAP1, DDX19A, PFKP, MAGED2, RPL7, RPS11, RPS27A, CLASP2, HNRNPD, PDHA1, PBRM1, SUPT5H,
DNAJB5, NPAT, NONO, CLASP1, RFC1, IARS1, PDS5A, EFTUD2, VIM, AP3S1, SCAF8, DDX23, CNOT7, PPP1CC, KPNA3, NUP153, GTF2I, U2AF2, DLD, FASN, HNRNPH3, NCAPD3, HDAC2, SCAF4, EIF4A2,
TUBA4A, HSP90B1, ELAVL1, ALYREF, WDR5, TAF15, HCFC1, HDLBP, KIF2C, MAP2K7, RPS8, COPZ1, DCD, HNRNPR, CBX3, MED23, PPP1R10, GCN1, KPNA6, GATAD2A, CNOT12, ARHGEF2, TMPO, HAT1, DDX46,
KPNB1, RIF1, TCP1, POLR2A, HNRNPUL2, SPAG5, KIFC1, TCOF1, PDHX, INTS5, HLTF, U2AF1, RNASE13, KIF23, MOB1A, DLST, INTS2, H1-1, HDAC1, PAXIP1, LDLRAP1, MATR3, EMG1, HSP90AA1, GAPDH,
SRP14, SNRNP200, HSP90AB1, KHDRBS1, RPL10A, PUM1, PRKDC, PLIN5, SYT16, PIAS2, IQGAP1, RPL31, INTS1, LMNA, PTBP1, H2AC8, RAD50, TRIP13, FUS, MAP7, RPL13, KPNA1, PGBD3, POLDIP3, CNOT3,
SNRPA1, CUX1, SYMPK, EEF1D, RBBP7, EIF4G1, SPTAN1, PRDX1, RPS3, MYH9, RPL7A, H4C16, RPL19, RPL4, POLR1B, SEC16A, RPS14, CHAF1A, PUF60, RBM10, MTREX, RPRD2, MAD1L1, UBAP2L, DDX39A,
HNRNPC, SEPTIN2, CAND1, RPL11, RFC5, BRIX1, BRCC3, LIN54, DLAT, DIAPH3, DYNC1H1, RPS2, CCT7, ACTL6A, HSPA8, MTA2, HNRNPA3, EXOSC8, CHD4, DDX1, LRRC57, MBD3, TAF4, RBM14, KIF11,
HNRNPA1, NIBAN2, GTF2H3, ZNF687, PRPF8, DIMT1, NOLC1, SMC4, RBP7, HNRNPA2B1, EWSR1, HSPA1B, RCOR1, SP1, SF3B1, MAP4, CDK2AP2, ZMYND8, RBM15, CEP170, NOL7, DDX3Y, NUCLEOLIN, COMTD1, HIRA,
PDHB, RBBP4, PPP1R13L, PNO1, RRBP1, SUPT16H, RUVBL1, RBM25, CDC42EP4, HNRNPAB, GTF2H4, RPL18P4, RPS16, MED27, CHAF1B, TOP2B, NDRG1, SORBS2, HNRNPH2, CNOT2, SYNCRIP, WIZ, SNRPN, PRPF40A, RAVER1,
RFC3, WDR74, HNRNPA0, PSPC1, ABCF1, CCDC59, DMAP1, RFC4, POLR1C, CHTF18, RPL10, EIF4A3, LEO1, KDM1A, TANC1, PARP1, HSPA9, DDX17, G3BP2, HSPA6, MRE11, YWHAG, H2BC10, CCT6A, HCFC2,
DIDO1, ERCC6, CRBN, RPLP0, SEPTIN7, SLTM, RPLP1, ACTB, WRNIP1, MARS1, EXOSC6, RPS25, MED4, GATAD2B, NFATC2IP, UBE2K, PCBP1, FNBP4, EEF1G, TOX3, MDC1, EXOSC2, NEFM, PPP2CA, CKAP5,
FNDC3B, DSP, PMS2, SMC3, HSPA5, RFX5, MTA1, ILF2, HSPD1, FIP1L1, RPS9, SAFB, WDR82, DDX50, EEF1A2, ACTC1, ELOA, DHX9, PCBP2, PLOD3, TOP2A, EIF2S1, CHD5, CDK9, CCNT1,
SNRNP40, PKP3, DEK, SMARCC1, PRPF6, ANLN, TUBB, DOCK2, RPS6, PHGDH, POLR2H, PATL1, CNOT9, RBM39, RPLP2, PPIB, RPP38, HNRNPM, KIF14, PRPF19, RPL8, SEPTIN9, DNM2, GTF3C3, PSME3,
TUBB4B, EIF2S3, EIF4A1, TRIM28, CNOT11, EEF1A1, SF3B3, GTF3C1, EXOSC10, RPL27
